Nr1h4 (nuclear receptor subfamily 1, group H, member 4)
Rattus norvegicus, TransmiR v3, ChIP-seq

Level 1: binding at a predicted promoter (19):
- rno-mir-122
- rno-mir-1247
- rno-mir-1249
- rno-mir-148a
- rno-mir-191a
- rno-mir-191b
- rno-mir-193a
- rno-mir-193b
- rno-mir-203a
- rno-mir-203b
- rno-mir-219b
- rno-mir-22
- rno-mir-3557
- rno-mir-3569
- rno-mir-425
- rno-mir-6215
- rno-mir-6315
- rno-mir-6326
- rno-mir-6334

Level 2: binding at a promoter supported by high-throughput data (6):
- rno-mir-343
- rno-mir-3558
- rno-mir-28
- rno-mir-130b
- rno-mir-301b
- rno-mir-33
